alfa
Homo sapiens, Harmonizome dataset GeneRIF Biological Term Annotations

Set type: biological term
Association: gene-biological term associations from literature-supported statements describing functions of genes
Measurement: association by literature curation

Genes (10):
- IL10 (interleukin 10)
- MIR26B (microRNA 26b)
- FSHB (follicle stimulating hormone subunit beta)
- CTLA4 (cytotoxic T-lymphocyte associated protein 4)
- TNF (tumor necrosis factor)
- EPO (erythropoietin)
- CGA (glycoprotein hormones, alpha polypeptide)
- PROC (protein C, inactivator of coagulation factors Va and VIIIa)
- MIR26A1 (microRNA 26a-1)
- IFNA1 (interferon alpha 1)
